Organism: Homo sapiens
Source: miEAA, NPInter mature

microRNAs (60):
hsa-miR-320e, hsa-miR-4319, hsa-miR-513a-3p, hsa-miR-485-3p, hsa-miR-196a-3p, hsa-miR-320c, hsa-miR-1305, hsa-miR-592, hsa-miR-610, hsa-miR-609, hsa-miR-1252-5p, hsa-miR-630, hsa-miR-320b, hsa-miR-205-3p, hsa-miR-607, hsa-miR-508-3p, hsa-miR-125b-1-3p, hsa-miR-186-3p, hsa-miR-3163, hsa-miR-4500, hsa-miR-10b-3p, hsa-miR-3119, hsa-miR-519d-3p, hsa-miR-125a-3p, hsa-miR-320d,
hsa-miR-514b-3p, hsa-miR-181b-5p, hsa-miR-21-3p, hsa-miR-1200, hsa-miR-181c-3p, hsa-miR-590-3p, hsa-miR-873-5p, hsa-miR-654-3p, hsa-miR-515-3p, hsa-miR-373-3p, hsa-miR-181d-5p, hsa-miR-1179, hsa-miR-615-3p, hsa-miR-4429, hsa-miR-335-3p, hsa-miR-616-3p, hsa-miR-181a-3p, hsa-miR-138-2-3p, hsa-miR-196b-3p, hsa-miR-544b, hsa-miR-142-3p, hsa-miR-4458, hsa-miR-589-3p, hsa-miR-98-5p, hsa-miR-320a-3p,
hsa-miR-526b-3p, hsa-miR-130b-3p, hsa-miR-93-3p, hsa-miR-3174, hsa-miR-3140-3p, hsa-miR-4289, hsa-miR-548l, hsa-miR-942-5p, hsa-miR-4262, hsa-miR-9-3p

microRNA set: IGF2BP3
